decreased eosinophil cell number
Mus musculus, Mouse Genome Informatics, Mammalian Phenotype annotations of single-gene genotypes

fewer than normal eosinophil numbers

Identifier: MP:0005012
Synonyms: decreased eosinophil count; decreased eosinophil number; reduced eosinophil cell number
Parent terms: is a decreased granulocyte number; is a abnormal eosinophil cell number

Genes whose perturbation gives this phenotype (70):
- Ep300 (E1A binding protein p300): Ep300<Plt6>/Ep300<Plt6> PMID:18684867
- Il4 (interleukin 4): Il4<tm1Kopf>/Il4<tm1Kopf> PMID:7598937
- Cd300a (CD300A molecule): Cd300a<tm1b(EUCOMM)Hmgu>/Cd300a<tm1b(EUCOMM)Hmgu>
- Nos2 (nitric oxide synthase 2, inducible): Nos2<tm1Mrl>/Nos2<tm1Mrl> PMID:9886418
- Itgam (integrin alpha M): Itgam<tm1Bll>/Itgam<tm1Bll> PMID:10528208
- Il5 (interleukin 5): Il5<tm1Anjm>/Il5<tm1Anjm> PMID:12150887
- Kiss1r (KISS1 receptor): Kiss1r<tm1.1Lex>/Kiss1r<+> PMID:22067321
- Gnai2 (G protein subunit alpha i2): Gnai2<tm1Lbi>/Gnai2<tm1Lbi> PMID:17360531
- Itgb7 (integrin beta 7): Itgb7<tm1Cgn>/Itgb7<tm1Cgn> PMID:10898502
- Cd34 (CD34 antigen): Cd34<tm1Szk>/Cd34<tm1Szk> PMID:8611677
- Il21r (interleukin 21 receptor): Il21r<tm1Kopf>/Il21r<tm1Kopf> PMID:17077330
- Zftraf1 (zinc finger TRAF type containing 1): Zftraf1<em1(IMPC)H>/Zftraf1<em1(IMPC)H>
- Msn (moesin): Msn<tm1Sts>/Y PMID:22875842
- Adamts16 (ADAM metallopeptidase with thrombospondin type 1 motif 16): Adamts16<em1(IMPC)H>/Adamts16<em1(IMPC)H>
- Il25 (interleukin 25): Il25<tm1Anjm>/Il25<tm1Anjm> PMID:16606668; Il25<tm1.1Cdon>/Il25<tm1.1Cdon> PMID:25888259
- Il1rl1 (interleukin 1 receptor-like 1): Il1rl1<tm1Anjm>/Il1rl1<tm1Anjm> PMID:20200518
- Gigyf2 (GRB10 interacting GYF protein 2): Gigyf2<tm1b(EUCOMM)Wtsi>/Gigyf2<tm1b(EUCOMM)Wtsi>
- Il17rb (interleukin 17 receptor B): Il17rb<tm1Anjm>/Il17rb<tm1Anjm> PMID:20200518
- Adss2 (adenylosuccinate synthase 2): Adss2<tm1b(EUCOMM)Wtsi>/Adss2<+>
- Acvr2a (activin receptor IIA): Acvr2a<tm1.1(KOMP)Vlcg>/Acvr2a<+>
- Cebpe (CCAAT/enhancer binding protein epsilon): Cebpe<tm1Kgx>/Cebpe<tm1Kgx> PMID:9371821
- Ccr3 (C-C motif chemokine receptor 3): Ccr3<tm1Cge>/Ccr3<tm1Cge> PMID:11830666
- Ccl11 (C-C motif chemokine ligand 11): Ccl11<tm1Mer>/Ccl11<tm1Mer> PMID:9034156; Ccl11<tm1Mer>/Ccl11<tm1Mer> PMID:16210640
- Marchf8 (membrane associated ring-CH-type finger 8): Marchf8<em2(IMPC)Ccpcz>/Marchf8<em2(IMPC)Ccpcz>
- Ccr4 (C-C motif chemokine receptor 4): Ccr4<tm1Pwr>/Ccr4<tm1Pwr> PMID:12154006
- Pebp1 (phosphatidylethanolamine binding protein 1): Pebp1<em1(IMPC)Tcp>/Pebp1<em1(IMPC)Tcp>
- Zfp595 (zinc finger protein 595): Zfp595<tm1b(KOMP)Wtsi>/Zfp595<tm1b(KOMP)Wtsi>
- Cyth2 (cytohesin 2): Cyth2<tm1d(EUCOMM)Wtsi>/Cyth2<tm1d(EUCOMM)Wtsi> PMID:33393815
- Cst7 (cystatin F (leukocystatin)): Cst7<tm1.2Arte>/Cst7<tm1.2Arte> PMID:27067058
- Ltb4r1 (leukotriene B4 receptor 1): Ltb4r1<tm1Tksh>/Ltb4r1<tm1Tksh> PMID:16177061
- Gnao1 (guanine nucleotide binding protein, alpha O): Gnao1<tm1b(EUCOMM)Hmgu>/Gnao1<+>
- C5ar2 (complement component 5a receptor 2): C5ar2<em1(IMPC)H>/C5ar2<em1(IMPC)H>
- Mif (macrophage migration inhibitory factor (glycosylation-inhibiting factor)): Mif<tm1Mky>/Mif<tm1Mky> PMID:15922619
- Fas (Fas cell surface death receptor): Fas<lpr>/Fas<lpr> PMID:11590380
- Bhlhe41 (basic helix-loop-helix family, member e41): Bhlhe41<tm1.2Cdon>/Bhlhe41<tm1.2Cdon> PMID:19881507
- Pla2g10 (phospholipase A2, group X): Pla2g10<Gt712Lex>/Pla2g10<Gt712Lex> PMID:17403936
- Csf3 (colony stimulating factor 3 (granulocyte)): Csf3<em1(IMPC)H>/Csf3<em1(IMPC)H>
- Wfdc2 (WAP four-disulfide core domain 2): Wfdc2<em1(IMPC)H>/Wfdc2<+>
- Trib1 (tribbles pseudokinase 1): Trib1<tm1Aki>/Trib1<tm1Aki> PMID:23515163
- Myb (Myb proto-oncogene, transcription factor): Myb<M303V>/Myb<M303V> PMID:15691758
- Il1r1 (interleukin 1 receptor, type I): Il1r1<tm1Roml>/Il1r1<tm1Roml> PMID:12672065
- Tbk1 (TANK-binding kinase 1): Tbk1<tm1.1Lex>/Tbk1<+> PMID:20651301
- Csf2rb (colony stimulating factor 2 receptor, beta, low-affinity (granulocyte-macrophage)): Csf2rb<tm1Mur>/Csf2rb<tm1Mur> PMID:8839836; Csf2rb<tm1Mur>/Csf2rb<tm1Mur> PMID:7697542; Csf2rb<tm1Cgb>/Csf2rb<tm1Cgb> PMID:7568173
- Mir142 (microRNA 142): Mir142<tm1.1Sbel>/Mir142<tm1.1Sbel> PMID:26327117
- Abcc5 (ATP-binding cassette, sub-family C member 5): Abcc5<em1(IMPC)H>/Abcc5<em1(IMPC)H>
- C1ql3 (C1q-like 3): C1ql3<em1(IMPC)H>/C1ql3<em1(IMPC)H>
- Atp5mg (ATP synthase membrane subunit g): Atp5mg<tm1b(EUCOMM)Hmgu>/Atp5mg<+>
- Has1 (hyaluronan synthase 1): Has1<tm1b(KOMP)Wtsi>/Has1<tm1b(KOMP)Wtsi>
- Morrbid (myeloid RNA regulator of BCL2L11 induced cell death): Morrbid<em1Flv>/Morrbid<em1Flv> PMID:27525555; Morrbid<em1Flv>/Morrbid<+> PMID:27525555
- Riox2 (ribosomal oxygenase 2): Riox2<tm1Mtsun>/Riox2<tm1Mtsun> PMID:23748603
- Il13 (interleukin 13): Il13<tm1Anjm>/Il13<tm1Anjm> PMID:11070175
- Il33 (interleukin 33): Il33<tm1Aki>/Il33<tm1Aki> PMID:22331917
- Ms4a4a (membrane-spanning 4-domains, subfamily A, member 4A): Ms4a4a<em1Wwz>/Ms4a4a<em1Wwz> PMID:32589266
- Dnal1 (dynein, axonemal, light chain 1): Dnal1<tm1.1(KOMP)Vlcg>/Dnal1<+>
- Gata1 (GATA binding protein 1): Gata1<tm1Sho>/Gata1<+> PMID:12045237; Gata1<tm6Sho>/Gata1<tm6Sho> PMID:12045237; Gata1<tm6Sho>/Y PMID:12045237; 1 more
- Lrrk1 (leucine-rich repeat kinase 1): Lrrk1<tm1b(KOMP)Wtsi>/Lrrk1<tm1b(KOMP)Wtsi>
- Gadd45a (growth arrest and DNA-damage-inducible 45 alpha): Gadd45a<tm1Ajf>/Gadd45a<tm1Ajf> PMID:11970874
- Lbp (lipopolysaccharide binding protein): Lbp<tm1b(EUCOMM)Hmgu>/Lbp<tm1b(EUCOMM)Hmgu>
- 4930444P10Rik (RIKEN cDNA 4930444P10 gene): 4930444P10Rik<em1(IMPC)Tcp>/4930444P10Rik<+>
- Ccdc198 (coiled-coil domain containing 198): Ccdc198<em1(IMPC)Ccpcz>/Ccdc198<em1(IMPC)Ccpcz> PMID:37248239
- Lratd2 (LRAT domain containing 2): Lratd2<em1(IMPC)Ccpcz>/Lratd2<em1(IMPC)Ccpcz>
- Galnt1 (polypeptide N-acetylgalactosaminyltransferase 1): Galnt1<tm1.1Jxm>/Galnt1<tm1.1Jxm> PMID:17923703
- Tmem150b (transmembrane protein 150B): Tmem150b<em1(IMPC)Ccpcz>/Tmem150b<em1(IMPC)Ccpcz>
- Fech (ferrochelatase): Fech<m1Pas>/Fech<tm1.1(FECH*)Emi> PMID:28093505
- Clic5 (chloride intracellular channel 5): Clic5<jbg>/Clic5<jbg> PMID:20357015
- Socs1 (suppressor of cytokine signaling 1): Socs1<tm1Wehi>/Socs1<tm1Wehi> PMID:9826711
- Fcer1a (Fc receptor, IgE, high affinity I, alpha polypeptide): Fcer1a<tm1Ftl>/Fcer1a<tm1Ftl> PMID:12165533
- C3ar1 (complement component 3a receptor 1): C3ar1<tm1Raw>/C3ar1<tm1Raw> PMID:12421977
- Wac (WW domain containing adaptor with coiled-coil): Wac<tm2b(EUCOMM)Wtsi>/Wac<+>
- Arhgef5 (Rho guanine nucleotide exchange factor 5): Arhgef5<tm1.1Dwu>/Arhgef5<tm1.1Dwu> PMID:19713215
